Organism: Homo sapiens
Source: Harmonizome dataset HPO Gene-Disease Associations
Set type: phenotype
Association: gene-phenotype associations by mapping disease genes to disease phenotypes
Measurement: association by data aggregation

Genes (56):
ACTG2 ARNT2 ATP7A ATRX B3GLCT BRAF CCBE1 CHD7 CHRM3 CHST14 CPT2 CRTAP DHCR7 EBP ERBB3 FAM20C FGFR2 FLNA FOXF1 G6PC3 HOXD13 HPSE2 HYLS1 KANSL1 KAT6B
LRIG2 LTBP4 MASP1 MKKS NBN NSDHL PEX1 PIGL PIGN PORCN RAB23 RAD51C RBM10 ROR2 SALL4 SEMA3E SETBP1 SHH SOX17 SOX9 SRCAP STRA6 TBX1 TBX15 TP63
UBR1 WASHC5 WFS1 WNT5A XDH ZIC3

Gene list: hydronephrosis
Link: http://compbio.charite.de/hpoweb/showterm?id=HP:0000126
